phosphoric ester hydrolase activity
Dictyostelium discoideum, Gene Ontology annotations

Catalysis of the reaction: RPO-R' + H2O = RPOOH + R'H. This reaction is the hydrolysis of any phosphoric ester bond, any ester formed from orthophosphoric acid, O=P(OH)3.

Identifier: GO:0042578
Parent terms: is a hydrolase activity, acting on ester bonds
Child terms with annotated genes: phosphoric diester hydrolase activity (41); phosphatase activity (140); triphosphoric monoester hydrolase activity (1); diphosphoric monoester hydrolase activity (1)
Aspect: molecular function
Evidence codes: IEA electronic annotation

Genes annotated directly (1):
- fbp (D-fructose-1,6-bisphosphate 1-phosphohydrolase): enables, IEA

Further genes annotated to more specific terms (182):
5NT, acp1, alp, apeA, apnA, bpnt1, calA, canA, cdc25, cf60, cnrN, ctdspl2, Dd5P1, Dd5P2, Dd5P3, Dd5P4, DDB_G0267488, DDB_G0267500, DDB_G0267992, DDB_G0268036, DDB_G0268222, DDB_G0268652, DDB_G0268680, DDB_G0269228, DDB_G0269272,
DDB_G0269278, DDB_G0269404, DDB_G0269448, DDB_G0269484, DDB_G0269692, DDB_G0270176, DDB_G0271088, DDB_G0271112, DDB_G0271270, DDB_G0271350, DDB_G0271374, DDB_G0271516, DDB_G0271610, DDB_G0271690, DDB_G0271730, DDB_G0271860, DDB_G0272484, DDB_G0272662, DDB_G0272680, DDB_G0272682, DDB_G0272807, DDB_G0272841, DDB_G0272871, DDB_G0272965, DDB_G0273125,
DDB_G0273199, DDB_G0273729, DDB_G0273869, DDB_G0273949, DDB_G0274153, DDB_G0274537, DDB_G0275113, DDB_G0275467, DDB_G0275547, DDB_G0275865, DDB_G0276253, DDB_G0277071, DDB_G0277367, DDB_G0277745, DDB_G0278311, DDB_G0278499, DDB_G0279053, DDB_G0279397, DDB_G0279461, DDB_G0280067, DDB_G0280073, DDB_G0281069, DDB_G0281427, DDB_G0281473, DDB_G0281695,
DDB_G0281845, DDB_G0281861, DDB_G0281963, DDB_G0281975, DDB_G0282105, DDB_G0282559, DDB_G0282695, DDB_G0282759, DDB_G0283157, DDB_G0283187, DDB_G0283417, DDB_G0283851, DDB_G0283919, DDB_G0284155, DDB_G0284243, DDB_G0284367, DDB_G0284481, DDB_G0284737, DDB_G0284753, DDB_G0284755, DDB_G0285191, DDB_G0285351, DDB_G0285449, DDB_G0285459, DDB_G0285699,
DDB_G0285909, DDB_G0285967, DDB_G0286143, DDB_G0286145, DDB_G0286993, DDB_G0287099, DDB_G0287169, DDB_G0287735, DDB_G0288017, DDB_G0288107, DDB_G0288645, DDB_G0288707, DDB_G0288731, DDB_G0289199, DDB_G0289461, DDB_G0289807, DDB_G0289835, DDB_G0289853, DDB_G0289857, DDB_G0289979, DDB_G0290005, DDB_G0290075, DDB_G0290085, DDB_G0290653, DDB_G0291338,
DDB_G0292024, DDB_G0292880, DDB_G0292900, DDB_G0292920, DDB_G0293258, DDB_G0293392, DDB_G0293460, DDB_G0293534, DDB_G0293730, DG1060, fcpA, hddc2, impa1, mipp1, mkpA, mpl1, mpl2, mpl3, mtmr15, pats1, pde3, pde4, pde7, pdeD, pdeE,
pdsA, pho2A, plc, pldA, pldB, pldC, pldG, pldY, pldZ, PNKP, ppp4C, ppp6C, pppA, pppB, pten, ptpA1-1, ptpA1-2, ptpB, ptpC, regA, sac1, serB, sgmA, sgmB, sgmC,
sgmD, spnA, spoT, sppA, ublcp1-1, ublcp1-2, vps29
